# Pregna-4,17(20)-diene-3,16-dione CTD 00001094

Organism: Homo sapiens
Source: Enrichr library DSigDB
Set type: genes related to a drug: targets, kinase assay hits, perturbation signatures and literature links
Resource: http://tanlab.ucdenver.edu/DSigDB/DSigDBv1.0/

Genes (40):
BIRC2, XIAP, NR1I2, PTGS2, CASP9, BID, VEGFA, BCL2, CBR3, CASP8, BCL2A1, GCLC, RELA, ESR1, TNF, CYP3A4, MMP9, MYC, GCLM, NQO1, NR3C1, CDKN1A, CFLAR, NR1H4, AR,
CYC1, ABCB11, NFE2L2, CYP7A1, CDK1, CDKN1B, NFKB1, BIRC5, HSPB1, IL1B, CASP3, TRAF1, NFKBIA, CCND1, MAPK8
